Organism: Homo sapiens
Source: miEAA, NPInter precursor

microRNAs (1):
- hsa-mir-222

microRNA set: RP11-356K23.1
